GO term: T-helper 17 cell chemotaxis
Species: Macaca mulatta
Database: Gene Ontology annotations
Description: The directed movement of a T-helper 17 cell in response to an external stimulus.
Identifier: GO:0035705
Synonyms: Th17 cell chemotaxis
Parent terms: is a T cell chemotaxis
Aspect: biological process
Evidence codes: IEA electronic annotation

Genes annotated directly (1):
- CCR2 (C-C motif chemokine receptor 2): involved in, IEA
